RP11-256P1.1
Homo sapiens, miEAA, NPInter mature

microRNAs (14):
- hsa-miR-205-5p
- hsa-miR-1249-3p
- hsa-miR-136-3p
- hsa-miR-874-3p
- hsa-miR-134-5p
- hsa-miR-23b-3p
- hsa-miR-23c
- hsa-miR-199a-5p
- hsa-miR-22-3p
- hsa-miR-199b-5p
- hsa-miR-23a-3p
- hsa-miR-532-3p
- hsa-miR-3118
- hsa-miR-130a-3p
